Organism: Homo sapiens
Source: ChEA3 tissue library, retina
Content: genes co-expressed with the factor in samples of this tissue

Co-expressed genes (300):
SFTPA1, EREG, EIF3FP1, HOXD8, RP11-429A20.2, AL356585.1, AL356585.2, SFTPA2, RP11-686G8.1, PSORS1C2, SLCO4A1, PLEK2, LAMB3, NEURL3, PAX8, HOXD11, IRAK2, CDCP1, CDC42P1, AC013444.1, AC013467.1, HOXC9, ARHGEF34P, GDF15, TIMD4,
RAB3D, RAB19, SLC16A5, ZNF587P1, MOCOS, WNT7B, DUXAP8, GPRC5D, SFN, H2AB3, HAVCR1, GNL3L, RPS6KA1, CLDN1, HSPE1P26, DRC10, NDUFA9P1, IL6, RP11-1029F8.1, HOXD10, RBPMSLP, RP11-191L9.5, DUXAP9, FLNB, ERBB3,
ASLP1, ARHGEF16, PDZK1IP1, CATSPERZ, FERMT1, CCNJP2, RP13-492C18.2, TRIML2, PAX2, NFU1P2, ABCC3, RPL23AP2, TNFSF18, RP11-164H5.1, ERFE, GCNT7, AIMP1P2, TYMP, COX6CP1, HORMAD1, CPSF1P1, RARRES2P6, HMGB2P1, PRKAG2, SECTM1,
RPS5P2, RP11-391L3.5, TARS1, ARHGEF5, MRPL42P6, HELZ2, BTF3P6, ASIP, SHH, FDX1P1, RP11-1029M24.4, IER3, CYBA, PIP5KL1, ATP6V0E1P1, AL589743.1, RELB, PISD, AC002075.3, CLIP2, OSMR, ADGRG6, HNF1B, RP1-169P22.2, OR2A7,
TPT1P13, NBEAP3, TCL1B, ACTL11P, KLRC3, SLC48A1, CXCL2, RP11-613E4.5, RP11-87N3.6, RP11-274J7.3, IL17C, RP11-864N7.2, AREG, RAPGEF3, PTPRH, RPL12P14, AC013410.1, CT45A3, CBS, KLRC2, RP11-487E1.2, DFFA, CEP72, CD40, RP11-3K24.2,
RP11-365D23.4, CRIP1, RP11-182I10.2, RP11-314N13.10, NUGGC, LRP5L, RP11-129B9.2, DNAJB6, AADACL2, NF1P2, RPL36AP33, ICAM1, MOB3C, TM4SF19, AC007919.19, RP11-231N9.1, RP11-182I10.1, TOP1MT, CGAS, AK3P5, CCL20, SLFNL1, CTD-2372A4.1, RP11-210K20.6, KLHDC4,
NCOA3, RP11-403I13.10, MYEOV, FGD6, PABPC1L, RHOF, ARHGAP45, RP11-758B24.1, ARHGEF35, RP11-451F14.1, SPATC1, VN1R35P, TNFRSF10A, GALNS, LBX2, AQP7P1, SERPIND1, BCAR3, NDUFB10P2, RP11-268G12.2, CITED4, TNF, ITGB3, RP11-713C19.1, RP5-1049G16.4,
RP11-466H18.1, RP1-308E4.1, LAT2, YBX1P8, ZFP64, AC012066.1, RP1-168P16.3, NSUN2, PRSS22, CTD-2522E6.4, SERBP1P4, LAMC2, BLACE, NUAK2, GAPDHP39, RP11-643A5.1, RP13-492C18.1, PDHA1P1, CXCL1, VWDE, NOTUM, AKR1B1, FRMD8, BLZF2P, AC012314.19,
RP11-467P22.5, CASR, BAIAP2L1, NFAT5, NDUFA3P1, U51561.1, RPL31P58, EGFR, RBM22P3, RP11-687F6.4, FDPSP3, TRIM80P, RP11-49I11.2, RP11-343C2.10, CTA-313A17.2, GRB7, HSD17B10, PLAU, IFITM9P, ADAT1, RP11-55J15.2, HTATIP2, ARHGAP8, CXCL8, PLP2,
WDR70, RP11-356I18.1, PPIAP16, AKIRIN1P2, NFS1, USP31, HIGD1AP16, ARRB1, DENND3, AL109923.1, CLDN11, RP6-191P20.3, FLCN, KIAA0930, TRIM7, RESF1, RP11-22B10.3, CTD-2331H12.8, TINAGL1, C11orf91, PSD4, MTMR12, HIGD1AP6, LA16C-60H5.7, MARK3P3,
RPL36AP41, TRIM25, CLDN4, RP4-803A2.2, HMSD, CARMIL1, CDC25B, POU5F1P5, MTG2, POLR3DP1, RP11-312P21.2, RP11-161H23.10, TNFAIP2, RP3-391O22.3, TP53TG5, COX6B1P3, PM20D1, UGT2B7, RP11-1021N1.1, LOC102724560, FDPSP7, HTR1DP1, METTL27, SBNO2, ARF1P2,
H2AZP6, NLRP3P1, CTPS1, AC005488.11, EID3, DRC4, RPL7P57, GHSR, ABTB2, RP11-646D13.1, RP11-383F6.1, YARS1, RP11-496I2.5, B4GALNT3, BOLL, SPATA32, GART, BANF1P1, ECE1, AK2, IL27RA, TSPAN18, DMKN, TGFA, RBM17P2

Transcription factor: HOXD9 (homeobox D9)
